# Donnai-Barrow syndrome

Organism: Homo sapiens
Source: Rat Genome Database disease ontology annotations
Evidence codes: EXP inferred from experiment; IAGP association of genotype and phenotype; ISS sequence or structural similarity

A syndrome that is characterized by facial and ocular abnormalities, sensorineural hearing loss, agenesis of the corpus callosum, variable intellectual disability, and proteinuria that has material basis in homozygous or compound heterozygous mutation in the LDL receptor related protein 2 gene (LRP2) on chromosome 2q31.

Genes annotated directly (1):
- LRP2 (LDL receptor related protein 2): EXP from CTD; IAGP from ClinVar; IAGP from OMIM; 15 more

Identifier: DOID:0090144
Synonyms: DBS-FOAR syndrome; diaphragmatic hernia, exomphalos, absent corpus callosum, hypertelorism, myopia, and sensorineural deafness; diaphragmatic hernia, exomphalos, absent corpus callosum, hypertelorism, myopia, sensorineural deafness, and proteinuria; diaphragmatic hernia-exomphalos-corpus callosum agenesis; diaphragmatic hernia-exomphalos-hypertelorism syndrome; diaphragmatic hernia-hypertelorism-myopia-deafness syndrome
Parent terms: is a autosomal recessive disease; is a sensorineural hearing loss; is a myopia; is a syndrome; is a congenital diaphragmatic hernia; is a renal tubular transport disease; is a proteinuria; is a Agenesis of Corpus Callosum
